Organism: Homo sapiens
Source: ChEA3 tissue library, fibroblast
Content: genes co-expressed with the factor in samples of this tissue

Co-expressed genes (300):
NCKAP1L, MARCKSL1P2, H4C1, TTI2, ARGFXP1, SHF, GTF2IRD2, ODAD1, ZNF781, ZFR2, OR51E2, H2BC3, CD6, TSPAN10, EFCAB12, GPR137C, ANKRD30B, U91328.2, OSBPL10, ST8SIA1, NPHP1, ATP5PD, H2AC12, ZNF835, RTCA,
TMEM120B, H4C13, CCL16, E2F3P2, ACSF2, AC098614.2, NOX5, ISCA1, LGR6, PCDHGB8P, SLC24A4, H2AC7, DDX25, RAB37, ZNF3, ZGLP1, ZNF90P3, LAIR1, CCDC24, ARGFX, PTCH2, TUBD1, DACT3, YEATS2, ATG16L2,
DNAL1, TXK, TMEM107, H4C2, XYLT2, H4C16, SULT1C2, LNX2, S1PR3, ZNF500, GPR4, AZU1, BLTP3A, H4C9, NUGGC, SLC28A2, SLC1A6, C20orf144, AC111200.2, SEC22A, AKIP1, ADGRD2, WDR31, KIAA0586, KLHL2,
H2AC15, VENTX, HS3ST2, H4C11, DDX19A, H4C8, KCNMB4, ADGRF1, AMT, PLCD4, RP11-333E13.4, LASP1NB, NPAP1P3, VPS50, H4C15, H2BC11, ACOXL, MICA, H2AC4, BRIX1, SLC16A10, CDC5L, SPIB, MRPS17P1, KY,
SIAE, DAND5, H4C5, H3C13, GSTO2, PGPEP1, HEMK1, ZNF638, ANKRD62, EPHA3, TAF1D, ELAPOR1, H2BC2P, NDUFB1, VTI1A, NDRG3, ZSCAN5A, NDUFS7, TEDDM1, SAMD13, INMT, PRMT7, H2BC17, PPIE, SPAG7,
ZNF623, MATCAP2, DBP, CTD-2369P2.10, OAZ3, ZNF556, CHAF1B, ICA1L, DPP9, TOR3A, H4C6, H2BC20P, TMEM130, SLC11A1, DAGLB, USE1, SATB2, RP11-570L14.1, H2AC21, H3P4, C5AR2, ANGPT2, TCF7L1, PLA2G4D, INTS10,
ALDH8A1, ZNF382, KIR2DL2, ST7L, RAB29, SCLY, GNB5, DNAI4, AC011515.2, H2BC7, OPRK1, PTCH1, H2BC15, PSPN, BLCAP, LILRA5, PPP4R3B, FKRP, GREB1, H2BC10, NEK4, H2AC8, GLRX5, RP11-229P13.2, H4C4,
AC002314.4, RP4-657E11.10, GNPTAB, RIMBP3, HMOX2, MTND3P25, ZSCAN31, H2AC2P, GTF3C5, CSKMT, HNF1B, GRAMD4P5, MAP3K11, FOXR2, ODAPH, RP11-566K19.12, MIR9-1HG, KIN, H3C12, FBXO48, SMUG1, RP11-586D5.3, AC004386.4, TIPIN, STRADA,
ELOA3BP, POMZP3, SLC5A5, CTD-3020H12.3, AIG1, SGSM2, AC098614.1, OR2T2, SPATA32, ADPRHL1, ADRB1, HLCS, MTCYBP19, PPIAL4G, ANKZF1, H2BC12L, RP11-1217F2.9, MOBP, TCF23, CDY3P, CTC-281F24.3, CPT2, ZNF284, PLEKHJ1, D2HGDH,
RP1-62D2.4, RP11-231P20.6, RP11-497H16.5, RP11-483E23.2, MIGA1, ZBTB25, GSTT1, ARSK, AMD1P2, TLCD2, DUX4L45, ZNF226, TDRD12, FAM197Y4, ZNF383, DEF8, FSD2, RBMY2EP, PRNT, H4C14, EHMT1, BAGE2, RP11-358N4.3, BRAT1, H2BC4,
NMNAT1, HMGB3P20, EIF1AD, SLC15A1, FAM9B, MAPK12, SLC25A15, CABYRP1, TMEM266, MS4A2, HES7, NFATC3, H3C3, RIMBP3B, TBR1, ADAMTS18, OR51F2, PLXDC1, FBXO46, DRC8, RP5-1063M23.3, SERAC1, ZNF8, NOVA1, ZNF674,
H2AC16, MPZL3, H3C1, NPFFR1, OR1D3P, DCX, ING1, HINT3, RP11-628J14.1, CCL28, SRGAP2B, YWHAEP7, PEX26, NOTCH4, APOBEC3D, CLDN16, NGRN, CCNDBP1, GCM1, AC004980.10, TAF8, HAMP, ATP7A, MTCO1P6, SYAP1

Transcription factor: ZNF277 (zinc finger protein 277)
